Organism: Mus musculus
Source: miEAA, miRWalk GO mature

microRNAs (3):
mmu-miR-122-5p mmu-miR-143-3p mmu-miR-145a-5p

microRNA set: GO0050996 positive regulation of lipid catabolic process
